Organism: Mus musculus
Source: RegNetwork

Targets (18):
- Bcl10 (B cell leukemia/lymphoma 10)
- Cdca2 (cell division cycle associated 2)
- Gprasp1 (G protein-coupled receptor associated sorting protein 1)
- Kat6b (K(lysine) acetyltransferase 6B)
- Krit1 (KRIT1, ankyrin repeat containing)
- Lamp2 (lysosomal-associated membrane protein 2)
- Ltn1 (listerin E3 ubiquitin protein ligase 1)
- Morf4l2 (mortality factor 4 like 2)
- Ncapd3 (non-SMC condensin II complex, subunit D3)
- Ndufs4 (NADH:ubiquinone oxidoreductase core subunit S4)
- Neil3 (nei like 3 (E. coli))
- Ppp4r3b (protein phosphatase 4 regulatory subunit 3B)
- Prpf4b (pre-mRNA processing factor 4B)
- Pten (phosphatase and tensin homolog)
- Rbpms (RNA binding protein gene with multiple splicing)
- Slc38a1 (solute carrier family 38, member 1)
- Srsf2 (serine and arginine-rich splicing factor 2)
- Tnrc6a (trinucleotide repeat containing 6a)

Regulator: mmu-miR-295-5p
